response to acetylcholine
Bos taurus, Gene Ontology annotations

Any process that results in a change in state or activity of a cell or an organism (in terms of movement, secretion, enzyme production, gene expression, etc.) as a result of an acetylcholine stimulus.

Identifier: GO:1905144
Parent terms: is a response to nitrogen compound; is a response to oxygen-containing compound
Child terms with annotated genes: cellular response to acetylcholine (32)
Aspect: biological process
Evidence codes: IEA electronic annotation

Genes annotated directly (1):
- EDNRA (endothelin receptor type A): involved in, IEA

Further genes annotated to more specific terms (32):
- A0AAA9S9T4
- ATP2B4 (ATPase plasma membrane Ca2+ transporting 4)
- CDK5R1 (cyclin dependent kinase 5 regulatory subunit 1)
- CHRM1 (cholinergic receptor muscarinic 1)
- CHRM2 (cholinergic receptor muscarinic 2)
- CHRM3 (cholinergic receptor muscarinic 3)
- CHRM4 (cholinergic receptor muscarinic 4)
- CHRM5 (cholinergic receptor muscarinic 5)
- CHRNA1 (cholinergic receptor nicotinic alpha 1 subunit)
- CHRNA2 (cholinergic receptor nicotinic alpha 2 subunit)
- CHRNA3 (cholinergic receptor nicotinic alpha 3 subunit)
- CHRNA4 (cholinergic receptor nicotinic alpha 4 subunit)
- CHRNA5 (cholinergic receptor nicotinic alpha 5 subunit)
- CHRNA6 (cholinergic receptor nicotinic alpha 6 subunit)
- CHRNA9 (cholinergic receptor nicotinic alpha 9 subunit)
- CHRNB1 (cholinergic receptor nicotinic beta 1 subunit)
- CHRNB2 (cholinergic receptor nicotinic beta 2 subunit)
- CHRNB3 (cholinergic receptor nicotinic beta 3 subunit)
- CHRNB4 (cholinergic receptor nicotinic beta 4 subunit)
- CHRND (cholinergic receptor nicotinic delta subunit)
- CHRNE (cholinergic receptor nicotinic epsilon subunit)
- CHRNG (cholinergic receptor nicotinic gamma subunit)
- G3MZX4
- GNA11 (G protein subunit alpha 11)
- GRK2 (G protein-coupled receptor kinase 2)
- HRH3 (histamine receptor H3)
- HRH4 (histamine receptor H4)
- LY6H (lymphocyte antigen 6 family member H)
- LYNX1 (Ly6/neurotoxin 1)
- OPRM1 (opioid receptor mu 1)
- PRKCB (protein kinase C beta)
- RGS10 (regulator of G protein signaling 10)
